Organism: Bos taurus
Source: Gene Ontology annotations
Aspect: biological process
Evidence codes: IBA biological aspect of ancestor; IEA electronic annotation

Genes annotated directly (7):
- EPS8 (EGFR pathway substrate 8, signaling adaptor): involved in, IEA
- CAPZB: involved in, IEA; IBA
- GSN (gelsolin): involved in, IBA; IEA
- CAPZA1: involved in, IEA; IBA
- CAPZA3: involved in, IEA
- ADD2 (adducin 2): involved in, IBA; IEA
- CAPZA2: involved in, IEA; IBA

Genes annotated directly: involved in, IBA (8):
SVIL, VIL1, SCIN, CAPG, TWF1, VILL, AVIL, ADD3

GO term: barbed-end actin filament capping
The binding of a protein or protein complex to the barbed (or plus) end of an actin filament, thus preventing the addition, exchange or removal of further actin subunits.
Identifier: GO:0051016
Synonyms: barbed-end actin capping activity; barbed-end F-actin capping activity; plus-end actin filament capping activity; plus-end F-actin capping activity
Parent terms: is a actin filament capping
